MS (Multiple Sclerosis)_CNS - Spinal Cord (MMHCC)_GSE842
Homo sapiens, Harmonizome dataset GEO Signatures of Differentially Expressed Genes for Diseases

Study: GSE842
Link: http://www.ncbi.nlm.nih.gov/geo/query/acc.cgi?acc=GSE842
Set type: disease perturbation
Association: gene-disease associations by differential expression of gene following disease perturbation
Measurement: gene expression by microarray

Increased expression (300):
GLTP, CCL3L3, PPIB, SEC61A1, PPP1R14B, EPN1, FRMD8, LAPTM5, EMB, RNPEP, CBX2, RPLP0, MRPS18A, RASAL3, RALGDS, GOLM1, ATP5F1D, UTP14A, CXXC1, ENG, TLE3, TMED9, PGLS, ZFP36L2, IL10RB,
ITGAX, CSF1, C1QC, OR4E2, LYN, SLC35E1, LYPD8, S100A4, IL17RA, SRSF6, CDAN1, CSK, FOSL2, TMEM141, LCN2, P4HB, TLN1, RAX, GPX3, RBM17, CH25H, UPP1, NR1I3, PIM1, EBI3,
POLD3, GAS7, SLC4A1, TPM3, IRF8, COL4A1, SAA1, ASNS, GALR2, C1QB, CIAPIN1, C1QA, TSPO, LGALS9B, IFT27, PTPN6, CORO1A, CPNE1, ATAD2B, HCN3, TXNDC5, KRT35, LTF, SPINT1, RPL19,
IFT88, MSH2, PAK2, PID1, KLF3, CLEC3B, PLEKHA1, AMPD3, LAMB1, LCK, BARX1, LY86, FCF1, ARHGEF25, ANXA3, NFKBIA, SLC31A1, RAF1, CREB3L1, IFNAR1, LCOR, MYO1C, ACO1, RASSF5, SEPTIN9,
NEK2, MEIS2, HDAC7, SLC7A7, BIRC5, INPP4A, FCGBP, SLC6A3, TNXB, RALB, CNDP2, SLC11A1, NR1H4, MRPL16, PRRX2, GNG12, ATP6V0E1, COL4A2, MYOZ1, GIT1, S100A8, GTPBP1, POLR2K, THAP7, BAZ1B,
CTSV, SELP, GADD45G, AOPEP, FN1, ANKRD13A, RP1L1, PRPF31, HAUS8, TIAM1, CCNL2, PTPRM, YARS1, CCR4, CER1, SPATA13, C3orf38, SRSF7, APRT, AHNAK, PRL, COL12A1, ACVRL1, PNPLA2, ERP29,
NAGA, TMOD3, UMPS, RRAS, RAP2B, DPYSL2, PPP4C, GNS, ZAP70, ADGRG3, JMJD6, GCNA, PABPC1, MAD2L1BP, TWSG1, ITGA5, HTT, GPI, SEMA4B, CLU, FAM20C, S100A10, GPN2, DTX1, CNNM2,
FBL, HOXA11, BHLHE40, METTL8, MBD3, GJA5, PHF23, IRF9, LAMA5, UCK2, SHISA5, IGFBP6, FLOT1, UBQLN4, RRN3, CCRL2, ISG20, SLC3A2, GDAP2, POLR2D, MOB1A, WDR43, PSMD11, TPST2, TACSTD2,
ZFR2, TSKS, GTF3C1, CKAP5, GADD45A, GRN, SYPL2, FTH1, CYB5R4, NFIL3, NFKB2, CLIC3, S100A6, PXN, XPO6, CMTM6, HCRT, SYNGR1, RAC2, CSF2RA, FXYD1, PHAF1, IKBIP, TINAGL1, BLOC1S1,
TLR6, CEBPD, PRKD2, NHP2, TADA2B, TAGLN2, PRRC2A, SCX, MCRIP1, C3, CCL2, FASTKD4, ARHGAP9, STAT3, SERPINA6, PFKL, MYO1F, LAT, CYBA, SOX13, BAX, ACTN4, SARNP, SBF2, LDHA,
JAK3, CD37, GABARAP, IRF5, CTSH, CNN3, NFYA, NUP85, WDR81, ACY1, ATG4B, ZP2, HOXB6, OGFR, H6PD, METAP1, DNAJC21, GNG10, H3C3, PNPT1, CBLIF, SAT1, IKZF4, HLA-DRB5, LCP1,
NUBP1, SAP30L, TGS1, LAMC2, DPM2, NT5DC3, PROS1, FES, VPS52, CD9, GFPT2, SFTPC, SLC9A1, KLF6, CLN8, SUSD6, RACK1, ROBO3, PSEN2, PPP6R3, LGALS1, IQGAP3, HBS1L, SSTR1, CD14

Decreased expression (300):
CSTF2T KCNA2 AUH DDX24 AMH CX3CL1 DHODH ZNF22 STX1B GNAQ TMEM169 PSTK CDC25A CCNDBP1 MECOM NR1D2 KIF5C GATA4 FOXO4 RUVBL1 GAMT CA5A TAB3 NGRN UBE2L6
DEPTOR GSTP1 AIP ADGRE5 KCNN1 UPF2 SACM1L MYH10 BOK FNBP1 ZFTRAF1 UTF1 KRTAP3-1 MAPK9 SLC22A23 GFM1 TXLNG SBNO1 USP22 MKNK1 LAMC1 GCDH BTBD3 NDUFA10 TMT1A
EPN2 GSN BDKRB1 ERG28 PPM1G HOXD8 TRMT10A ACTL6B SPHK2 ZNF32 GTF2I AXIN2 RAP1GAP ATG5 KMT5C ANKRD2 HSPA4L ATP4A HPN BLK SFXN2 PSMD3 SMYD1 PPP2R1B SEPTIN6
APBB1 HTR5A GABRA2 GSTM5 FAM110A APC2 UBTD2 MYH14 PDE8A PEBP1 ID4 CPLX1 INO80E NSF CACNB2 TAT SULT4A1 MMP17 CCKAR BSN ATP13A2 CENPA HCN2 SLC22A17 GSTK1
EIF4EBP2 NDST2 LY6H PCGF2 IL18R1 FHDC1 LANCL1 GRB10 TRAPPC2L ARL2 SYT11 PHGDH SDHA DNAJC13 OCIAD1 RIMKLB UNC13B F2R PRF1 PDK3 BBS9 MRPL38 RPP14 FUT4 PDE6D
NMU ELP5 PPP2R1A NDUFC1 GAB1 LIMK1 EVI5 POLD1 HES1 AGPAT3 ZXDB EYA2 FABP2 MTX2 ATXN10 RRP1B PCBP4 DDX25 DQX1 TIMM17B HDAC5 PHF5A AZGP1 ITGB4 ZFP92
PSMG3 FOXF1 SLC25A19 ATP1B2 NDN DNAJC19 TMEFF2 MRPL42 ZBTB17 DNAJC4 ABCC8 GNAI1 SAMD10 ZNF561 SLC15A2 DPPA2 SEPTIN4 RRM1 ELP3 EVI2A ATXN7L3B NEDD1 TMEM59 EXOC7 CPNE6
MATN4 AGT LYSMD2 ATOH7 CLDND1 CHCHD6 NDUFC2 FEZ1 DRC5 UPK2 CAND1 TBX2 PPP1R3C LSM2 SMO C1GALT1C1 MCCC1 NKAIN1 NECAP1 PLP1 MED28 ATP5MJ TRPC5 GSX1 ZBTB20
TUBB MOG TESK1 NIT2 PPARD POLR1C AP2A1 ANKRD10 ZNF503 LSG1 ZNF143 ENSA PRPF6 SYPL1 EPHA2 KCNS2 PLA2R1 REG1A ADAM23 KCNS1 KDM3A PDCD6IP GUCY2C GPR27 NDUFB8
LPAR1 ATRX NDRG3 HOXA5 SNAP47 HOXD9 PCP4 SYN2 FOXRED1 PLTP MTSS2 THAP4 CDK8 CACNA2D3 GPC3 PLPBP BAIAP2 H2AJ ANKRD46 HDHD5 PIGS ANAPC13 FH UCHL1 UTS2R
GALC SLCO3A1 ZNF444 RBM10 CASP9 EDF1 RFK BAG2 HSD17B8 VAMP2 CDK5 GALR3 LMF1 EFS SMAD6 TFF3 DIPK1B CD8B MID1IP1 ULK1 TSPAN12 CA2 GABRG2 EGLN2 CYTH1
BMAL1 LRBA REL ASTN1 ABCA2 ST8SIA3 IL5 SIRT2 MRPL35 ABL1 MPHOSPH9 TUBG2 RNF13 POLR2A OCLN UNC45A MTM1 UGT8 SIAH2 ALDH2 ACP3 RNF167 FGF1 FUT1 WDR5
